Organism: Homo sapiens
Source: DSigDB
Evidence: ChEMBL activity

Targets (6):
- CYP1A2 (cytochrome P450 family 1 subfamily A member 2)
- CYP2C19 (cytochrome P450 family 2 subfamily C member 19)
- CYP2C9 (cytochrome P450 family 2 subfamily C member 9)
- CYP2D6 (cytochrome P450 family 2 subfamily D member 6 (gene/pseudogene))
- CYP3A4 (cytochrome P450 family 3 subfamily A member 4)
- HTT (huntingtin): Potency 4466.8 nM

Compound: terazosin
